GOBP_STEROID_METABOLIC_PROCESS
Mus musculus, MSigDB 2026.2.Mm, GO biological process

steroid metabolic process

Exact source: GO:0008202

Members (368):
Abcd3, Errfi1, Scap, Ugt1a6b, Hsd17b12, Cyp1a2, Msmo1, Cyp2b19, Snai1, Tnf, Mvk, Dhrs9, Bmp6, Soat1, Sdr42e1, Agt, Inhba, Mttp, Cyp3a59, Cyp51, Cyp27a1, Sult2a2, Cyp2c54, Npy1r, Cga,
Pon1, Ccdc3, Cyp2b23, Fdxr, Slco1a1, Kcnma1, Apoa2, Fdft1, Cyp3a25, Cyp2c67, Fmo5, Abcc1, Ces1e, Scp2, Bglap2, Lrp1, Igf1, Cyp2c40, Idi1, Tnfsf4, Sult2a6, Igfbp7, Gm2044, Hsd3b2, Ugt2b34,
H6pd, Gc, App, Lpcat3, Sgpl1, Cyp2e1, Serpina12, Gm8978, Gpr146, Sult2a3, Dhcr7, Cyp2d22, Acox2, Rdh16, Tm7sf2, Cyp11b2, Cyp8b1, Sqle, Akr1c13, Rdh8, Abcg1, Il4, Mc2r, Fdx1, Srebf1,
Wnt4, Ttc39b, Pomc, Cmtm2a, Dkkl1, Cln8, Atp1a1, Egr1, Igf1r, Dhrs11, Hsd17b10, Sult2a5, Hsd3b4, Lipo4, Rdh7, Abca5, Cyp2u1, Dgat2, G6pd2, Gh, Dab2, Bmp2, Cyp1a1, Mecp2, Ebp,
Snai2, Bmpr1b, Slc27a5, Nsdhl, Nr1d1, Ugt2a3, Qki, Aplp2, Rest, Esr1, Akr1c19, Sult1e1, Srd5a1, Scarb1, Ugt1a2, Pip4p1, Fgl1, Cyp1b1, Sdr42e2, Agtr1a, Gnb3, Stard6, Hsd17b7, Lcat, Fancd2os,
Idi2, Crh, Por, Lipo2, Pmvk, Cnpy4, Clcn2, Cyp21a1, Cyp46a1, Bglap, Abca2, Kpnb1, Aqp8, Hsd17b2, Ugt2b5, Fgf15, Slc37a4, Ednrb, Nfkb1, Pck1, Lrp5, Abca1, Akr1c21, Abcc2, Npc1l1,
Ugt1a6a, Amacr, Prkg1, Hmgcs1, Akr1c18, Sc5d, Stard4, Agtr1b, Hsd17b6, Erlin2, Dkk3, Adora2b, Cyp24a1, Dhrs4, Mbtps2, Akr1c20, Baat, Stat5a, Malrd1, Fabp1, Schip1, Spp1, Ebpl, Srd5a2, Dgkq,
Cyp2b10, Cebpa, Hsd11b1, Hsdl1, Fshb, Sult2a7, Lipc, Enpp1, Ugt2a1, Pcsk9, Cyp17a1, Adm, Apoe, Cln6, Igf2, Bmp5, Apon, Cbr1, Mvd, Lhcgr, Srebf2, Dhh, Hrh1, Pmp22, Fgf1,
Insig2, Tspo, Star, Stard5, Cyp3a13, Ugt1a7c, Il1a, Creb1, Cftr, Cyp3a16, Abcb11, Angptl3, Ugt2a2, Cyp3a44, Afp, Ifng, Ggcx, Stub1, Acnat2, Apob, Mbtps1, Hsd3b5, Thrb, Hsd3b3, Ces1f,
Lipo1, Cyp3a41a, Paqr3, Ces1a, Npc1, Dhcr24, Aadac, Rdh5, Fdps, Dapl1, Smpd1, Akt1, Arv1, Apoa5, Plekha1, Rdh19, Gprc6a, Saa1, Nr1h4, Armc5, Stat5b, Ugt1a1, Akr1c14, Comt, Fgfr4,
Nr3c1, Ywhah, Cyp7b1, Med1, Pctp, Lipe, Sult2a8, Hmgcr, Fgf23, Akr1c6, Nr0b1, Sf1, Ldlr, Chst10, Ddx20, Erlin1, Acnat1, Gba2, Ppargc1a, Fabp6, Foxa2, Cyp2c69, Sec14l2, Apoa4, Insig1,
Cyp3a57, Gal, Hsd17b1, Ch25h, Hsd17b11, Slc27a2, Acat2, Rdh9, Sult2b1, Hsd3b6, Hnf1a, Ugt1a8, Cyp2b13, Hsd3b7, Apoc1, Stard3, Cyp2c65, Rdh16f2, Cyp7a1, Akr1d1, Cyp39a1, Sult2a4, Ces1g, Hsd17b4, Hsd17b8,
Cyp2r1, Cyp19a1, G6pc1, Mapk1, Asah1, Pdgfra, Prkaca, Lbr, Nr5a2, Marchf6, Hsd3b9, Sult2a1, Abcg4, Apoa1, Faxdc2, Soat2, Tiparp, Cyp2c68, Sult1a1, Cyp2b9, G6pdx, Gba1, Tsku, Acaa1a, Hsd11b2,
Cacna1h, Gnai1, Hsd17b3, Hsd3b1, Ephx2, Gfi1, Gulp1, Apoc3, Ugt1a9, Lepr, Cyp2c66, Scnn1b, Cyp11a1, Cat, Prox1, Rdh1, Acaa1b, Npc2, Serpina6, Pde8b, Acadvl, Cyp3a11, Slco1a6, Lmf1, Acadl,
Rora, Fgfr1, Sirt1, Fech, Rorc, Lipa, Atp8b1, Nr1h3, Cyp11b1, Lss, Cbr1b, Lep, Chlsn, Shh, Apof, Ugt2b1, Pex2, Cyp27b1
